regulation of prostaglandin catabolic process
Homo sapiens, Gene Ontology annotations

Any process that modulates the frequency, rate or extent of prostaglandin catabolic process.

Identifier: GO:1905828
Synonyms: regulation of prostaglandin breakdown; regulation of prostaglandin catabolism; regulation of prostaglandin degradation
Parent terms: is a regulation of lipid catabolic process
Regulates: regulates prostaglandin catabolic process
Aspect: biological process
Evidence codes: IMP mutant phenotype

Genes annotated directly (1):
- HPGD (15-hydroxyprostaglandin dehydrogenase): involved in, IMP PMID:8086429
